Organism: Caenorhabditis elegans
Source: WormEnrichr library GO Cellular Component GeneRIF Predicted zscore
Set type: genes predicted for the term from their co-expression with genes already linked to it

Genes (200):
acl-8, acly-2, acs-13, apx-1, athp-1, C01F1.6, C10G11.6, C16C10.1, C27C12.3, C27D9.1, C36A4.4, C50B6.3, C50E3.5, car-1, cbd-1, ccr-4, cct-2, cct-6, cct-8, ccz-1, cdc-48.1, ced-3, ced-9, cept-2, cey-2,
cey-3, cgh-1, chin-1, chs-1, clh-5, clk-2, cpb-3, cpg-1, cpg-2, cpn-1, csk-1, cyb-2.1, cye-1, cyk-7, D1044.6, daf-18, daz-1, deps-1, dgtr-1, dock-11, egg-1, egg-2, egg-6, ent-5, erfa-3,
F13B12.6, F31F6.1, F35C11.5, F41H10.3, F45F2.10, F53F8.5, F54E12.2, fcho-1, fem-2, gcc-2, gfat-1, gfat-2, gla-3, gld-1, gld-3, gld-4, gldi-5, gln-5, gras-1, gtbp-1, gyg-2, H04D03.2, H14E04.2, him-1, his-74,
hpo-40, hrde-1, hrpk-1, hxk-1, ima-2, ing-3, inpp-4B, K09E3.7, K12D12.5, kin-4, laf-1, let-711, lin-41, lotr-1, lst-4, M01E5.3, M106.2, maco-1, mask-1, memi-1, memi-2, memi-3, mex-1, mex-5, mip-2,
mrp-4, mrp-7, msh-6, mut-7, nemp-1, nhl-2, nos-1, npp-14, npp-7, npp-9, ntl-9, num-1, oma-2, oops-1, par-3, par-5, parp-1, pas-1, pbs-2, perm-1, pie-1, pig-1, pipp-4P, plst-1, pod-1,
pos-1, pph-4.2, ppm-1.A, pqn-59, ptc-1, puf-11, puf-3, puf-5, puf-6, pup-2, pygl-1, pyk-1, R02F2.4, R04D3.3, ran-3, rga-3, rme-2, rml-1, rnp-8, rpn-1, rpn-5, rpt-1, rskn-1, samp-1, sao-1,
saps-1, sel-11, sel-5, set-14, sgt-1, slmp-1, snpc-1.2, spk-1, sqv-5, sup-17, T01C3.3, T04A8.7, T05H10.1, T19B4.5, T21B10.3, T24D1.3, taf-2, tbc-20, tcc-1, tdpt-1, uba-1, ubxn-3, usp-4, vacl-14, vbh-1,
vha-7, vpr-1, vps-35, W04A8.6, W05F2.3, W06B4.1, W08F4.3, W09G3.6, wago-1, wdr-5.3, wee-1.3, xnd-1, xpo-2, Y41D4B.4, Y49G5B.1, Y56A3A.16, Y57A10A.31, Y59A8B.21, Y65A5A.2, Y82E9BR.19, zipt-7.1, ZK688.5, zwl-1, zyg-11, zyg-9

Set: cortical actin cytoskeleton (GO:0030864)
